Organism: Homo sapiens
Source: Enrichr library Orphanet Augmented 2021
Set type: genes associated with a disease
Resource: http://www.orphadata.org/

Genes (101):
AHCY, AIFM1, AIMP2, ATP5F1B, ATP5F1C, ATP5MC3, ATP5PB, C1QBP, CCDC51, CCT3, CCT4, CCT5, CCT6A, CCT7, CCT8, CHCHD3, CHCHD4, CISD1, COQ3, DDX1, DLAT, DLD, DRG1, ECHS1, EIF2S1,
EIF3I, EPRS1, FARSB, FH, GGCT, GHITM, GLO1, GOT1, GOT2, HSPA9, HSPD1, IARS2, ILF2, IMMT, KARS1, MAIP1, MDH1, MDH2, MRPL13, MRPL15, MRPL17, MRPL19, MRPL24, MRPL27, MRPL35,
MRPL37, MRPL39, MRPL45, MRPL47, MRPL51, MRPL58, MRPS27, MRPS35, MRPS9, MTCH2, MTX2, NDUFA8, NDUFAB1, NDUFAF2, NSDHL, OLA1, PAIP1, PDCD5, PDHA1, PDIA6, PHB1, POLDIP2, PPIL1, PRDX1, PRDX3,
PRDX4, PRMT5, PSMB5, PSMB7, PSMC2, PSMC3, PSMD1, PSMD14, PSMG1, RAN, RTCB, SDHB, SFXN4, SLC25A3, STOML2, TFB2M, TIMM17A, TIMM23, TMEM14C, TMX2, TSFM, TUFM, UQCRC1, UQCRC2, VDAC1,
VDAC2

Gene set: Hereditary leiomyomatosis and renal cell cancer ORPHA:523
